Organism: Homo sapiens
Source: ChIP-Atlas target genes
Method: ChIP-seq peaks within 1 kb of the transcription start site, averaged over public experiments; at most 1,000 genes are listed

Genes ranked by mean peak score (1000):
NCAM2 MLLT1 H4C8 AP2A2 PEX3 ADAT2 CHMP6 LUC7L2 FMC1-LUC7L2 FMC1 PLEKHG2 SMARCC2 KDM4B LTA4H PRUNE1 MINDY1 HAX1 CABLES2 NDUFS7 POLG HSPA6 NCOA7 KNL1 FBXW5 C8G
LASP1 CFAP418 MRPL54 APBA3 HEATR3 RAB11A PIH1D1 DCT HMGN4 DOT1L NACC1 ARRDC2 PCCB TRABD HEXIM1 ZNF839 ILF2 RPL36 SCAMP4 ADAT3 POLR3E BCAR3 PRMT5 RNASE4 ANG
B4GAT1 DMAC2 MATR3 PPEF1 GET1 PPAN-P2RY11 PPAN RBM17 C19orf25 RPS14 OR1F1 HSCB CHEK2 PCBD2 GNG7 DPP9 WBP4 ELF1 RCC1 RFX1 SLC25A44 MAPK6 GSTA4 FBXO31 SMU1
TIA1 SNUPN PPP6R3 FLNB ETAA1 SBNO2 ARNT SACM1L ADRM1 SHF CLPP TRMT2A RANBP1 NUP85 FUBP1 DNAJB4 SLC27A4 CCDC117 MVB12A CAND2 CTPS1 ALOXE3 MTOR DDX1 DYM
HNRNPLL DYNC2I1 SMG8 EHD2 RBM4B SH3PXD2B BORCS7 MRPL39 QTGAL TMPPE GLB1 CYRIB PREB PPP1R37 MAFK RAC1 TOR1A ARFGEF2 DENND2B ATP5MC1 METTL26 ADAR GSTM2 KLHL5 NCOA1
PPP2R2A PPIL3 NIF3L1 TAF1C PUM1 WDR43 MTMR14 RIOX1 TRAPPC14 LARS2 SLC30A6 KCTD2 ATP5PD ITPKC COQ8B LCMT1 SCMH1 USP45 GTF2A2 HMOX1 DNASE2 NCOA5 E4F1 AKIRIN2 TLE2
UIMC1 ZNF764 RNF24 RBIS ENOX1 PSMB4 KIF2C RCN1 NR4A1 PCNA HIGD1A TPP2 UNC93B1 ZFHX2 GART CCDC107 COL4A2 COL4A1 SLC9A7 MYH9 NDUFS5 REPS1 PDCL3 TIMM22 ANTXR1
ACTR1B EFHD1 PSMD4 JADE2 FNDC5 GAB1 NMNAT3 MUC1 RPL6 CBX1 SCARA3 NEMF TXN2 FLVCR1 NANS H2BC17 SMCO4 PSMG1 RHEB CCDC14 CHD1L RPS29 CENPH HSD17B11 ZNF184
SNU13 ZNF638 CADM2 KLF4 CCDC57 ENSA ATP6V1E1 NAA20 RPL37A INTS5 LARP1 DPF1 SF1 GRID2 SCCPDH CCNT1 PLLP HEATR6 CCDC74A SS18L2 KDSR AKAP19 TMEM51 RNF144A C9orf40
COPS4 JAK2 ZBTB35 GUCY1B1 RAVER2 FAM8A1 RAB33B PSMB2 GABPB2 ZFP82 RBM12B SLC25A16 NID2 TOR1B TMUB2 MUS81 MRPL33 JAGN1 FBXW9 ZBTB3 NICN1 HMGA1 ADSL MYCN MPP2
TMEM242 RPS6 PSMB6 REC8 PRRC2B UNC5D GADD45GIP1 C8orf76 FAABTP SNRNP35 PRKDC MCM4 RAB3GAP2 RACK1 ZNF77 NUDT17 CLASP2 CREM DPYSL5 ELAVL1 ECSIT TENT2 WDR76 PITPNA TMEM37
DENND6A UBOX5 FASTKD5 MDM2 MMACHC CCDC163 POLE2 ISYNA1 PDPK1 FOXK2 MIA3 FXR2 ZFAND6 RRN3 UQCC1 SYT6 GTF2H4 CTF1 SARAF HDAC5 GNPTAB DHCR24 SAP30L FKBPL CPSF1
BIRC5 SDAD1 MAGI1 LAPTM4B EZH2 ALDH16A1 USP39 MIB2 RAB3D GLDC NME1-NME2 NME1 AP3M2 AARSD1 SMARCD2 GTF2H5 TSPAN10 NPLOC4 MFAP3L LRRC37A3 SLC25A38 CPOX RILP NBDY ADCK5
ACTR3 WDR1 FEM1A COX5A CPLANE1 DEXI NDUFAB1 FLRT2 ANAPC5 SAR1B PMM1 AGK PPID BNC2 HERC5 CD300LG RPS11 PWP2 NOM1 LOC102724159 POFUT3 MEX3C TMEM214 SH2B1 C2orf42
RPTOR MADCAM1 LONP1 CATSPERD RABGEF1 CCDC126 PFKFB4 WIPI2 PTCD2 MRPS27 MRPL38 USP42 FAM161A SEC13 RRP1 CUTC COX15 PPP1R13B ZMYM1 SAR1A COL6A1 PDE8A KIF18B C20orf96 MRPL45
HHAT ZFP37 TIMM17A OTUD7B GPCPD1 ZNF554 EIF3CL EIF3C TACO1 SBNO1 NKIRAS2 TGFB1 SLCO5A1 PRKAB2 ERCC2 NABP1 METTL5 TERF1 HDGFL3 BRAT1 ERCC1 TYK2 NBR1 ZDHHC20 TATDN1
NDUFB9 KCNJ3 HS6ST3 DDA1 TSTD2 NCBP1 RPL35A DRC9 TCP11L2 GPHRA AP4S1 NIPA2 FECH ZBTB6 SNX11 L3HYPDH JKAMP CEP78 N4BP1 TAF2 HELLS RRBP1 RPLP0 RAB11B MNAT1
MLLT11 CDC42SE1 GBA1 REXO5 H2BC26 ERI2 DRG2 CDC42 NDRG4 AP3S2 ASB8 SOCS2 FAM168B CCNE1 DCAF10 ATRNL1 LOC390877 GTF2F1 GON4L SUPV3L1 NAA25 VKORC1 ELMO1 CENPW RUFY2
PANK3 XPNPEP1 DMAP1 VANGL2 SPEF2 KTN1 LDLR ABRAXAS2 METTL23 JMJD6 FAM53C CDC25C MPC1 EEF1AKMT1 EP400 C17orf75 ZNF343 TTC14 SAMD8 MKRN2 HSDL2 NDUFB10 MAD2L1BP GTPBP2 MIGA1
METTL21A CUEDC1 RAD54L2 PRC1 PDCL THOC2 ABHD3 TRIM65 RANBP6 SMIM20 SLC1A2 SHLD2 MDM4 GLUD1 GIPC1 SPRY1 RAB2A GSR BCAT2 BECN1 MEX3A LMNA TRAK2 STRADB MDN1
ARPC3 ICMT SLC25A19 MOB1A LUZP1 GEMIN6 ZDHHC6 VTI1A THAP1 EIF4B TSEN54 SPC24 CEBPG CASKIN2 PAFAH2 MICU2 PKN3 DNAJC30 CNTN4 BUD23 NME2 TERF2 DYNLT2 ERMARD VPS25
RAB8A USP14 RHPN2 MED11 MTFP1 TOP3B DDT SPAST DNAAF2 SLC10A3 GPATCH4 FNDC3B CENPS-CORT CENPS PUS7L IRAK4 ACACA ZFYVE9 POLI CHD7 STAT3 LSM5 HDHD3 C15orf40 CRHR1
MAPRE2 RPS21 GTF3C3 FBXO46 ERMP1 ENDOV ZNF205 SLC44A1 SLC39A11 PGLS NEMP1 FAM220A ARID2 NSUN4 MRPL35 ZNF713 VPS72 GAN UCHL5 RO60 ZNF443 GRID1 CDC42EP2 PCYOX1 YWHAH
TRAM2 KAT6A METTL25B ISG20L2 POC5 VPS33A C2CD5 KANSL1 LIAT1 TYW1 SBDS MYO18A FAM171A2 TPM1 CMPK2 TBC1D22A TYMS PABPC4 C8orf34 ZNF517 XPO5 POLH LRRC59 PIP5K1A NELFCD
MED13L PLAC8 HYAL2 DKK1 ARHGEF11 HNRNPA1L2 ARL4A GARS1 VAT1 SNRPD1 HDGFL2 GORAB CSDE1 NBPF1 FRA10AC1 TEFM DNAH7 BRAP ACAD10 SLC29A2 PRPSAP1 COG7 ARL5A MOB3A IZUMO4
GCLM DLX6 TMED8 STRADA SAMD15 DEF8 TRDMT1 TLCD4 MACROD1 RPL19 RAB35 PIGX CEP19 RNF168 NFAT5 RSBN1L PRPSAP2 HYKK CERCAM BRI3BP SCAF11 EMC4 ASF1B VWCE SERTAD1
LTBP3 TP53BP1 PFAS ZNF286A TACC1 NMB ATG101 CCDC71L PPP1R3B SYNM AMZ2 PDGFRL ELK3 GINM1 DPF2 RPN2 MROH8 IL12A UROS BCCIP ANKLE2 SRSF9 RAN DYNLL1 UQCRC1
HLCS CCDC13 ALDH7A1 ZNF165 SPAG4 NR2C2AP COA3 CNTD1 ACOT6 LHX2 COIL TYMSOS PSMD11 YIF1B RPL39L OTULINL MGAT5B ZNF843 ITGAD SEC14L5 MFN1 ZZEF1 ZMPSTE24 CYB5D2 UBE2Q1
THEMIS2 NDUFC2-KCTD14 NDUFC2 MRPL15 GTF2H2C_2 GTF2H2 AGO1 RAB15 BANP SLIRP ALKBH1 ABCC1 SRRM3 RMDN1 NUF2 GRTP1 DVL3 CPNE3 PSMC3 ALAD INTS8 FAAP24 CEP89 CD83 TIFA
SEC62 NECTIN2 MRPL58 EEF2KMT DSTYK SLC39A3 C1orf56 ACOT9 E2F1 CHST15 EIF3G UQCRH LRRC41 KMT2C GRSF1 GNG2 EPHA3 SMIM5 SH3RF1 SAAL1 EXOSC8 VIRMA TMEM69 CDKL4 SLC35A5
RNF146 RBCK1 PIK3IP1 VCF2 ATG3 ANKRD40 ADI1 WNT9B SEC22B N4BP2L2 EEIG2 COX16 CCT5 ATPSCKMT UBC RBBP5 CPNE9 ZNF675 VPS53 ST7 RCOR3 PRRT4 HMCN1 CRLF3 CHRNA3
ATG4C ZNF34 KPNA4 ECPAS TAX1BP3 RHOG MANBAL EMC6 DEPDC7 RPS27L MAPK9 EIF4ENIF1 CPNE5 PNMT PDK3 MTHFR GAMT CTR9 TATDN3 RTTN NSL1 GID8 DIDO1 STX18 MED13
LRRC37B IGF2BP1 PLRG1 RRP1B MIIP KANSL2 HSF2BP CPE STX16 RHNO1 FOXM1 RPL5 FKTN CTSL CHKA RNH1 FAM133B CLGN AP3B1 TBL3 RMND5B KANSL3 PIGK EIF5A DLX5
RPUSD3 CDH10 SLC17A5 MTHFD1L LRRC71 DIMT1 ITGB3 GCN1 DNAJA3 BMPR2 NCALD TPST1 NEU1 UBE2V2 RNF113A NDUFA1 IL27RA HSPB1 ALG5 CFAP276 SH3GL3 PAQR9 PAGR1 NRG1 EFNA1
NDUFAF1 AP1AR ZNF497 TDP1 RIOX2 RBM5 EFCAB11 YARS2 FUS USP13 GPHRB UBE2D3 SCPEP1 RRP36 POLR1F NSRP1 HEATR1 CISD2 AP5B1 RELCH PIGN MCM7 COQ10A AP4M1 EEF2K
DNAJC25-GNG10 DNAJC25 CMTM3 ACBD6 SERTAD3 RPS7 PPP1R8 NSUN3 NME9 DHFR2 HNRNPR ABCB8 ZNF613 ZNF26 PTGS2 NDFIP1 FXN PRXL2C CDK5RAP1 SEMA3D ZSWIM7 TTC19 TPK1 TMEM42 PRPF8
PAIP2B NTRK2 MRPL40 M6PR LATS2 KLRG1 HIRA GFPT2 CTTN CDC42SE2 CDC14B ATP9A WDR36 SLC35A1 LTO1 GTF2H3 ERLIN2 EIF2B1 WDR45 SRXN1 KIAA0513 H2AC8 DUSP12 CSGALNACT1 ZNF43
UBE2L6 MECR MAST2 MAN2A2 KAT5 FERMT2 ADAMTSL4 SEMA5B EML2 TTC4 SCP2 PSMD9 HPD HECTD1 GTPBP3 TYW1B TSACC TMEM237 PDE5A CCT3 ZBTB20 SH3D19 RPS12 R3HCC1 PLD5
MTRNR2L2 EXT2 CXCR4 CDK11A CABP1 SLC35B1 SH3BGRL3 PSAT1 EBF2 E2F6 MTREX EPHX4 DHX29 ATXN7L2 TBC1D19 HPS6 GAS2L1 ZNF655 RPL37 MED30 VASH2 SPAG8 PARP2 NBEAL1 DHTKD1
CYP20A1 ANKRD13C PYURF PIGY LRP11 HERC3 GPN3 GNAI2 FBXO7 FAM216A DAPK2 CUL9 CFAP36 ADAM15 TRIM46 SPATA6L SIL1 PYROXD1 PLPP6 NBPF15 MBTPS2 KRTCAP2 TMEM201 SERF2 RRM1

Factor: GTF3C5 (general transcription factor IIIC subunit 5)
